apoptotic signaling pathway (GO:0097190)
Drosophila melanogaster, FlyEnrichr library GO Biological Process GeneRIF Predicted zscore

Set type: genes predicted for the term from their co-expression with genes already linked to it

Genes (15):
Cep135, Chro, CtBP, disp, Ino80, kug, l(2)gl, mth, pod1, Rme-8, Rok, shg, sl, Src42A, XNP
